Organism: Mus musculus
Source: miEAA, GO Annotations indirect mature

microRNAs (22):
mmu-miR-3064-5p, mmu-miR-324-3p, mmu-miR-3470b, mmu-miR-465b-5p, mmu-miR-3085-3p, mmu-miR-362-3p, mmu-miR-1896, mmu-miR-181a-5p, mmu-miR-465c-5p, mmu-miR-669o-3p, mmu-miR-3087-3p, mmu-miR-669a-3p, mmu-miR-297a-5p, mmu-miR-3108-5p, mmu-miR-377-3p, mmu-miR-129-5p, mmu-let-7b-5p, mmu-miR-136-5p, mmu-miR-465a-5p, mmu-miR-669a-3-3p, mmu-miR-329-3p, mmu-miR-149-5p

microRNA set: negative regulation of nuclear-transcribed mRNA catabolic process, deadenylation-dependent decay (GO:1900152)
